# tRNA pseudouridine synthase activity

Organism: Canis lupus familiaris
Source: Gene Ontology annotations
Aspect: molecular function
Evidence codes: IBA biological aspect of ancestor; IEA electronic annotation

Catalysis of the reaction: tRNA uridine = tRNA pseudouridine. Conversion of uridine in a tRNA molecule to pseudouridine by rotation of the C1'-N-1 glycosidic bond of uridine in RNA to a C1'-C5.

Genes annotated directly (5):
- PUS1 (pseudouridine synthase 1): enables, IBA; IEA
- PUS3 (pseudouridine synthase 3): enables, IBA
- RPUSD2 (RNA pseudouridine synthase domain containing 2): enables, IEA
- PUS10 (pseudouridine synthase 10): enables, IEA
- PUSL1 (pseudouridine synthase like 1): enables, IBA

Further genes annotated to more specific terms (2):
TRUB1, TRUB2

Identifier: GO:0106029
Synonyms: transfer ribonucleate pseudouridine synthetase activity; transfer RNA pseudouridine synthetase activity; tRNA-pseudouridine synthase activity; tRNA-uridine isomerase activity; tRNA-uridine uracilmutase activity
Parent terms: is a pseudouridine synthase activity; is a catalytic activity, acting on a tRNA
Child terms with annotated genes: tRNA pseudouridine(38-40) synthase activity (2); tRNA pseudouridine(55) synthase activity (3); tRNA pseudouridine(32) synthase activity (1); tRNA pseudouridine(31) synthase activity (1); mitochondrial tRNA pseudouridine(27/28) synthase activity (1); tRNA pseudouridine(38/39) synthase activity (1)
